GO0005272 sodium channel activity
Homo sapiens, miEAA, miRWalk GO mature

microRNAs (9):
hsa-miR-1-3p, hsa-miR-122-5p, hsa-miR-1227-3p, hsa-miR-124-3p, hsa-miR-133a-3p, hsa-miR-133b, hsa-miR-192-5p, hsa-miR-335-5p, hsa-miR-423-3p
